Organism: Homo sapiens
Source: GenCC gene-disease validity submissions

Genes (1):
- DBT (dihydrolipoamide branched chain transacylase E2): supportive (autosomal recessive, Orphanet) PMID:20301495

Disease: thiamine-responsive maple syrup urine disease
Identifier: MONDO:0017054
